Organism: Homo sapiens
Source: DGIdb

Targets (11):
- FGFR1 (fibroblast growth factor receptor 1): inhibitor; ChEMBL
- FGFR2 (fibroblast growth factor receptor 2): inhibitor; ChEMBL
- FGFR3 (fibroblast growth factor receptor 3): inhibitor; ChEMBL
- FGFR4 (fibroblast growth factor receptor 4): inhibitor; ChEMBL
- FLT1 (fms related receptor tyrosine kinase 1): inhibitor; ChEMBL
- FLT3 (fms related receptor tyrosine kinase 3): inhibitor; ChEMBL
- FLT4 (fms related receptor tyrosine kinase 4): inhibitor; ChEMBL
- KDR (kinase insert domain receptor): inhibitor; ChEMBL
- KIT (KIT proto-oncogene, receptor tyrosine kinase): inhibitor; ChEMBL
- PDGFRA (platelet derived growth factor receptor alpha): inhibitor; ChEMBL
- PDGFRB (platelet derived growth factor receptor beta): inhibitor; ChEMBL

Compound: XL-999
